Organism: Mus musculus
Source: Enrichr library Allen Brain Atlas
Set type: genes expressed above or below the brain average in a brain structure
Resource: http://www.brain-map.org/

Up-regulated or higher (301):
Abcb10, Acadsb, Acvrl1, Adap2, Adgrg7, Agtr2, Als2, Ankfn1, Ankrd16, Ankrd22, Ankrd53, Aoc2, Appl2, Aqp1, Arfip1, Arg2, Arhgap5, Arl13a, Asb17, Aste1, Atad2b, Atf1, Atg2a, B9d1, Baz2b,
Best1, Birc7, Bnc2, Bphl, Bpifb2, C12ORF45, C12ORF65, C14ORF159, C14ORF39, C16ORF95, C17ORF99, C19ORF24, C19ORF57, C1ORF100, C1ORF158, C20ORF173, C2ORF82, C3ORF20, C4ORF47, C5ORF47, C7ORF55, C8ORF82, C9ORF9, Cabyr, Cad,
Card9, Casq2, Catsper2, Ccdc120, Ccdc14, Ccr7, Cdh15, Cetn2, Cfap263, Cfd, Cgrrf1, Chd7, Chml, Chn2, Chst2, Chtf18, Cidec, CLCA4, Cldn14, Clec14a, Clic3, Cmc1, Cnot2, Col18a1, Coq10a,
Cxxc4, Ddo, Dipk1c, Dnaaf19, Dtna, Eci2, Efhc2, Elf4, Elmod3, Elovl7, Enpp6, Epha2, Erbb3, Erbin, Esrp2, Esrrb, Esrrg, Exph5, F5, F9, Fam111a, Fam185a, Fam3b, Fam91a1, Fbxl9,
Fbxo24, Fbxo40, Fbxo5, Fcgbp, Fgf18, Fhad1, Fkbp7, Foxa2, Foxf1, Frat2, Gbgt1, Gen1, Gfer, Gli2, Gltpd2, Glud1, Gng13, Golim4, Gp1ba, Gp2, Gpat3, Gpr39, Gsx2, Gtpbp8, Gtsf1,
H2aj, Has1, Has3, Hccs, Hey2, Hhatl, Higd1b, Hmcn1, Hmgxb4, Hnf1a, Hoxc9, Hoxd8, Il12rb2, Il17re, Ino80c, Ints2, Iqcf5, Itgb1bp2, Itgb2, Itgb3bp, Itpr2, Jpt2, Kazald1, Kdelr2, Kifc3,
Kirrel1, Klk10, Nrl, Lhfpl3, Lhx1, LOC100132146, LOC101928991, Lrrc1, Lrrc18, Ly6d, Lypd4, Mad2l1bp, Mipol1, Mmp24, Mmp20, Mob1b, Mocos, Mpzl1, Mrgprd, Mrm1, Mtnr1b, Mzt1, Ndufs6, Nectin4, Neurod1,
Nipal1, Nog, Nop10, Nprl3, Nr0b2, Nup37, Ofd1, Ogdhl, Ogg1, Olfm4, Or1m1, Or4e2, Or51b6, Or8i2, Pabir2, Pals1, Pard6a, Patl1, Pbx1, Pcdhgb2, Pcgf5, Pcolce2, Pcp2, Pcyt1a, Pde12,
Pde6h, Pear1, Pgm3, Pigm, Pigx, Pjvk, Plaat1, Polg2, Pou4f2, Ppig, Prkx, Prox2, Prss41, Ptgfr, Ptprc, Pus7l, Pygl, Qrsl1, R3hdml, Rab38, Rbak, Pan2, Renbp, Rftn2, Rgs13,
Rhbg, Riiad1, Rilp, Rlim, Rnf19a, Runx2, S100a1, Sacm1l, Saxo6, Scarf1, Serpina9, Serpini2, Sfmbt2, Shisal2b, Shmt2, Shroom4, Slc10a1, Slc16a8, Slc22a4, Slc25a13, Slc25a30, Slc26a1, Slc30a5, Rft1, Smc1a,
Spata22, Spatc1, Spr, Spry4, Stard9, Steap4, Stk17b, Stk24, Stk36, Sun3, Sun5, Tacr2, Taf12, Taf4b, Taf7l, Tatdn3, Tchhl1, Timm8a1, Tmem202, Tmem207, Tmem80, Tnfsf13b, Tomm40l, Trim14, Trim47,
Tsen15, Uaca, Ubtd1, Unc13d, Unc45b, Upf3b, Vegfd, Vgll1, Blm, Vwc2, Wdr59, Xpo4, Yif1a, Zbbx, Zbtb44, Zcwpw2, Zdhhc1, Zfp36l2, Zfp62, Zkscan2, ZNF449, ZNF454, ZNF558, ZNF585A, Zpbp,
Zup1

Down-regulated or lower (300):
Kcna5, Herc1, Atp8a1, Mospd3, Col6a2, B3galnt1, Dlx6, Hap1, Galr1, Erp44, S100pbp, Lratd1, Srebf2, Dcaf7, Dapk1, Copz2, Enpp3, P2ry12, Fermt2, Galnt14, Anks4b, Slc24a3, Kcnk2, Col25a1, Mios,
Mbl2, Cwh43, Adam11, Hprt1, Lctl, Hnrnpd, Mtif2, CYP3A5, Chmp2a, Jund, Thumpd1, Cacna1e, Cdc42ep2, Rps21, Eef1b2, Ifnar1, Rnase9, Kif15, Casd1, Slc35a1, Ripply3, Atf7, Wdr74, Cntnap3, Dmwd,
Pcdhga12, Tnfsf13, Fcgr2b, Flot2, LOC728392, Rps23, Olfm2, Ap2a2, Ugt2b5, Rcc1l, Tmem79, Ccne2, Snca, Rasgrp2, Map2k4, Ica1l, Sltm, Cpne5, Lsm10, Psd, Wfdc9, Parvg, Atp6ap1, Pgap1, Egr1,
Uggt2, Aldob, Spcs2, Ppp1r14c, Ncapg, Gng2, Tgfb1i1, Cpne4, Cacna2d1, Cmas, Usp11, Dhx30, Susd2, Galntl6, Necab2, Ppp1r9a, Rps25, Lipc, Arhgap4, Tdg, Trim27, Usp19, Aurka, Pcdh18, Nedd8,
Nme3, Rpl14, Tmem59, Clec10a, Anpep, Hyal1, Trpc4, Mtmr10, Utp18, Mboat7, Pfdn5, Sspn, Rad54l, Cdh11, Thnsl2, Commd10, Or4m1, Pdlim7, Bcl3, Tapbpl, Prrc2b, Gsto2, Rpl5, Vgf, Pde4b,
Tmem45b, Ddx39b, Dpagt1, Tent5b, Senp7, Vps54, Ptprn, Tsen34, Farp2, Smc5, Rpap3, Thbs3, Cdrt4, Bdnf, Med7, Rlbp1, Prickle2, Tbc1d13, Entpd1, Dpf1, Fancl, Msl1, Aarsd1, Enox1, Stx1a,
Prkacb, Eif4enif1, Srsf3, Slc44a3, Grm7, Ano2, S100a10, Gramd1a, Cish, Arl6, Nans, Hsf2, Zdhhc2, Plpp2, Chac2, Kat8, Rbbp9, Eif3h, Adcyap1, Sfxn2, Fah, Disp3, Erc2, Cbx5, Timp2,
Il1rapl1, Sh3pxd2b, Pld3, Mycbpap, Arf3, Pde1a, Nadsyn1, Vps11, C5ORF30, Cdh13, Pcdh1, Fbxo25, Acp2, Ube2k, Zmym3, Htr1a, Arf6, Mrpl50, Rpl30, P2ry10, Ttc14, Fbxl16, Npas1, Cdc14a, Chrna2,
Rpl3l, Cnga4, Alppl2, Psme1, Gpi1, Ilkap, Mcfd2, Sgce, Cntnap2, Polr1g, Snx3, Camk2a, Cenpm, Hpcal4, Prr12, Scn3b, Donson, Gap43, Tmeff2, Fndc3a, Vwa5a, Cntn4, Ca8, Chd1l, Asb4,
Ptrh2, Borcs5, Kdm4b, Pth2r, Ltf, Cyb561d2, Gpr85, Npy, Ly6h, Cartpt, Bspry, Lrrc45, Hbs1l, Synpr, Slc8a1, Zdbf2, Dkk3, Fmo1, Il4, Gps1, Arpc3, Cd1d1, Npy1r, Gnb2, Crhbp,
Igfbpl1, Oprm1, Ciao3, Atp11b, Pgrmc1, Cryl1, Syn2, Cadm1, Peli1, Atg9b, Peg10, Shisa9, Rab11fip3, Astn1, Hpca, Nck2, Avpr1a, Fxyd7, St6galnac5, Arhgdia, Pak3, Atoh8, Prkar2b, Itm2c, Tlr9,
Rxfp3, Pabpn1, Znrf1, ZNF780A, Cbln2, Dph3, Sema5a, Psmb8, Myoz1, Vkorc1, Wsb1, Kcnj2, Cer1, Gfra3, Ehd2, Dtx3, Rab3b, Baiap3, Fblim1, Nucb2, Dbr1, Htr2a, Cdkn2c, Tacr3, Pcyox1

Gene set: intermediate (interpositus) cerebellar nucleus
